# P5/6R

Organism: Caenorhabditis elegans
Source: Alliance of Genome Resources curated wild-type expression

Postembryonic blast cells for ventral cord motorneurons, ventral hypodermis, vulva, male preanal ganglion; ventral hypodermis in L1

Genes expressed here (1):
- plx-2 (Plexin-2): (Nematoda Life Stage, in situ reporter) PMID:22197242

Identifier: WBbt:0004415
Parent terms: is a ventral cord blast cell
